# nephrotic syndrome type 7

Organism: Mus musculus
Source: Alliance of Genome Resources disease annotations
Evidence codes: IEA electronic annotation

A familial nephrotic syndrome characterized by onset in the first decade of life of progressive renal disease with proteinuria and membranoproliferative glomerulonephritis that has material basis in homozygous or compound heterozygous mutation in the DGKE gene on chromosome 17q22.

Associated genes (1):
- Dgke (diacylglycerol kinase, epsilon): implicated via orthology, IEA based on DGKE (Hsa)

Identifier: DOID:0080388
Synonyms: Ig-mediated membranoproliferative glomerulonephritis; Ig-mediated MPGN; immunoglobulin-mediated membranoproliferative glomerulonephritis; immunoglobulin-mediated MPGN; nephrotic syndrome type 7, with membranoproliferative glomerulonephritis; NPHS7
Parent terms: is a autosomal recessive disease; is a familial nephrotic syndrome; is a membranoproliferative glomerulonephritis
